CALY (Homo sapiens): relations recorded in MSigDB transcription factor motif sets

CALY has its expression controlled by E4F1; MYOD1; RFX1; STAT4; TCF3.